ARK2C (Homo sapiens): relations recorded in curated interaction databases

ARK2C interacts with ELANE (BIND) [PMID 3640709]; HNRNPH1 (BioGRID) [PMID 26760575]; HNRNPL (BioGRID) [PMID 28611215]; RPS27A (DIP) [PMID 23610558]; SKI (IntAct/DIP) [PMID 23610558]; SKIL (IntAct/DIP) [PMID 23610558]; SMAD6 (IntAct/DIP) [PMID 23610558]; SMAD7 (IntAct/DIP) [PMID 23610558]; UBA52 (DIP) [PMID 23610558]; UBB (DIP) [PMID 23610558]; UBC (DIP/BioGRID) [PMID 23610558, 26656854]; UBE2D1 (IntAct/BioGRID) [PMID 19690564]; UBE2D2 (IntAct/BioGRID) [PMID 19690564, 26656854, 35246518]; UBE2D3 (IntAct/BioGRID) [PMID 19690564]; UBE2D4 (IntAct/BioGRID) [PMID 19690564]; UBE2E1 (IntAct/BioGRID) [PMID 19690564]; UBE2E3 (IntAct/BioGRID) [PMID 19690564]; UBE2N (IntAct/BioGRID) [PMID 19690564, 26656854]; UBE2W (IntAct/BioGRID) [PMID 19690564].